TG(18:3(9Z,12Z,15Z)/18:3(6Z,9Z,12Z)/20:4(8Z,11Z,14Z,17Z))
Homo sapiens, Harmonizome dataset HMDB Metabolites of Enzymes

Link: http://www.hmdb.ca/metabolites/HMDB55262
Set type: metabolite
Association: protein-metabolite associations by manual literature curation
Measurement: association by literature curation

Genes (34):
- APOA1 (apolipoprotein A1)
- CPT2 (carnitine palmitoyltransferase 2)
- CD36 (CD36 molecule (CD36 blood group))
- APOB (apolipoprotein B)
- PNPLA3 (patatin like domain 3, 1-acylglycerol-3-phosphate O-acyltransferase)
- PLB1 (phospholipase B1)
- APOA5 (apolipoprotein A5)
- APOA4 (apolipoprotein A4)
- CES1 (carboxylesterase 1)
- DGAT1 (diacylglycerol O-acyltransferase 1)
- LIPC (lipase C, hepatic type)
- LIPG (lipase G, endothelial type)
- PNLIP (pancreatic lipase)
- DGAT2 (diacylglycerol O-acyltransferase 2)
- MTTP (microsomal triglyceride transfer protein)
- CETP (cholesteryl ester transfer protein)
- LPL (lipoprotein lipase)
- PNLIPRP1 (pancreatic lipase related protein 1)
- LIPF (lipase F, gastric type)
- MOGAT1 (monoacylglycerol O-acyltransferase 1)
- P4HB (prolyl 4-hydroxylase subunit beta)
- MOGAT3 (monoacylglycerol O-acyltransferase 3)
- PNLIPRP2 (pancreatic lipase related protein 2 (gene/pseudogene))
- MGLL (monoglyceride lipase)
- LIPE (lipase E, hormone sensitive type)
- PNPLA4 (patatin like domain 4, phospholipase and triacylglycerol lipase)
- APOE (apolipoprotein E)
- LIPA (lipase A, lysosomal acid type)
- APOC3 (apolipoprotein C3)
- CEL (carboxyl ester lipase)
- MOGAT2 (monoacylglycerol O-acyltransferase 2)
- CPT1A (carnitine palmitoyltransferase 1A)
- CPT1B (carnitine palmitoyltransferase 1B)
- SLC27A1 (solute carrier family 27 member 1)
